Bannayan-Riley-Ruvalcaba Syndrome
Homo sapiens, DisGeNET, all sources

UMLS: C0265326
Class: Disease or Syndrome

Score 0.3 or more (2):
PTEN FGFR2

Score below 0.1, mostly text-mined (7):
- BMPR1A (bone morphogenetic protein receptor type 1A)
- ARSD (arylsulfatase D)
- PIK3CA (phosphatidylinositol-4,5-bisphosphate 3-kinase catalytic subunit alpha)
- PIK3CB (phosphatidylinositol-4,5-bisphosphate 3-kinase catalytic subunit beta)
- PIK3CD (phosphatidylinositol-4,5-bisphosphate 3-kinase catalytic subunit delta)
- PIK3CG (phosphatidylinositol-4,5-bisphosphate 3-kinase catalytic subunit gamma)
- STK11 (serine/threonine kinase 11)
